phobic disorder
Mus musculus, Alliance of Genome Resources disease annotations

An anxiety disorder where fear and anxiety are triggered by a specific stimulus or situation.

Identifier: DOID:591
Synonyms: Claustrophobia; claustrophobias; Phobia; phobias; phobic disorders; school phobia
Parent terms: is a anxiety disorder
Child terms with annotated genes: social phobia (1)
Evidence codes: IEA electronic annotation

Associated genes (2):
- Hras (Hras proto-oncogene, GTPase): implicated via orthology, IEA based on HRAS (Hsa)
- Med12 (mediator complex subunit 12): implicated via orthology, IEA based on MED12 (Hsa)

Further genes annotated to more specific terms (1):
Cntnap2
